microRNA set: GO0072661 protein targeting to plasma membrane
Species: Mus musculus
Database: miEAA, miRWalk GO mature

microRNAs (16):
- mmu-miR-223-3p
- mmu-miR-149-5p
- mmu-miR-324-3p
- mmu-miR-15a-5p
- mmu-miR-297a-5p
- mmu-miR-758-3p
- mmu-miR-541-5p
- mmu-miR-425-5p
- mmu-miR-190a-5p
- mmu-miR-9-5p
- mmu-miR-34b-5p
- mmu-miR-362-5p
- mmu-miR-181a-5p
- mmu-miR-340-5p
- mmu-miR-26a-5p
- mmu-miR-24-3p
